Phenotype: Focal autonomic seizure with palpitations/tachycardia/bradycardia/asystole
Species: Homo sapiens
Database: Human Phenotype Ontology gene annotations
Description: A type of focal autonomic seizure characterized by changes in heart rate as the initial semiological feature.
Identifier: HP:0032773
Parent terms: is a Focal autonomic seizure

Genes with this phenotype in their diseases (4):
- KCNT1 (potassium sodium-activated channel subfamily T member 1): developmental and epileptic encephalopathy, 14 (OMIM:614959, 2/8)
- LGI1 (leucine rich glioma inactivated 1): epilepsy, familial temporal lobe, 1 (OMIM:600512, 1/11)
- MICAL1 (microtubule associated monooxygenase, calponin and LIM domain containing 1): epilepsy, familial temporal lobe, 1 (OMIM:600512, 1/11)
- RELN (reelin): epilepsy, familial temporal lobe, 1 (OMIM:600512, 1/11)
